Phenotype: protein/peptide accumulation: delayed
Species: Saccharomyces cerevisiae S288C
Database: Saccharomyces Genome Database phenotype annotations
Description: Abundance of a specified peptide/protein; production to a certain level.

Genes whose perturbation gives this phenotype (3):
- CLN3 (cyclin CLN3): null, classical genetics, alpha factor block release, delayed and reduced expression of Cln2p in MET25pr-CLN2 expressing synchronized cells released from  PMID:38231863; null, classical genetics, alpha factor block release, delayed and reduced expression of Cln2p in synchronized cells released from a G1 phase arrest PMID:38231863
- MCK1 (serine/threonine/tyrosine protein kinase MCK1): null, classical genetics, alpha-factor block release, accumulation of peak levels of Clb2p are delayed relative to wt PMID:22918234
- SPC110 (Spc110p): reduction of function, classical genetics, alpha factor block release, delay in both the accumulation and degradation of Clb2p following the release from a cell cycle bloc PMID:36259662
